steroid hydroxylase activity
Canis lupus familiaris, Gene Ontology annotations

Catalysis of the formation of a hydroxyl group on a steroid by incorporation of oxygen from O2.

Identifier: GO:0008395
Synonyms: steroid monooxygenase activity
Parent terms: is a monooxygenase activity
Child terms with annotated genes: steroid 11-beta-monooxygenase activity (1); steroid 17-alpha-monooxygenase activity (5); steroid 21-monooxygenase activity (1); cholesterol monooxygenase (side-chain-cleaving) activity (1); steroid 7-alpha-hydroxylase activity (3); sterol 12-alpha-hydroxylase activity (1); vitamin D 25-hydroxylase activity (1); testosterone 6-beta-hydroxylase activity (5); vitamin D 24-hydroxylase activity (1); estrogen 16-alpha-hydroxylase activity (2); estrogen 2-hydroxylase activity (3)
Aspect: molecular function
Evidence codes: IBA biological aspect of ancestor; IDA direct assay; IEA electronic annotation; ISS sequence or structural similarity

Genes annotated directly (6):
- CYP1A2 (cytochrome P450 family 1 subfamily A member 2): enables, IBA
- CYP2U1 (cytochrome P450 family 2 subfamily U member 1): enables, IBA; IEA
- CYP3A12 (cytochrome P-450 3A12): enables, IDA (has input progesterone; has output 16alpha-hydroxyprogesterone; has input testosterone; has input androst-4-ene-3,17-dione) PMID:10620362; IEA
- CYP21A2 (cytochrome P450c21): enables, IEA; ISS; IBA
- CYP7B1 (cytochrome P450 family 7 subfamily B member 1): enables, IBA; IEA
- CYP1A1 (cytochrome P450 family 1 subfamily A member 1): enables, IBA

Genes annotated directly: enables, IEA (8):
A0A8I3PP56, CYP46A1, CYP39A1, LOC119868939, LOC119876349, LOC119875773, CYP7A1, TBXAS1

Further genes annotated to more specific terms (7):
- CYP11B1 (cytochrome P450 family 11 subfamily B member 1)
- CYP11A1 (cytochrome P450 family 11 subfamily A member 1)
- CYP17A1 (cytochrome P450 family 17 subfamily A member 1)
- CYP1B1 (cytochrome P450 family 1 subfamily B member 1)
- CYP8B1 (cytochrome P450 family 8 subfamily B member 1)
- CYP19A1 (cytochrome P450 family 19 subfamily A member 1)
- LOC119865014 (vitamin D 25-hydroxylase)
